Organism: Mus musculus
Source: Gene Ontology annotations
Aspect: biological process
Evidence codes: IBA biological aspect of ancestor; IEA electronic annotation; ISO sequence orthology; ISS sequence or structural similarity

Genes annotated directly (5):
- Bola2 (bolA family member 2): involved in, ISS
- Glrx3 (glutaredoxin 3): involved in, ISS; ISO
- Glrx5 (glutaredoxin 5): involved in, IEA; ISO
- Hscb (HscB iron-sulfur cluster co-chaperone): involved in, IEA; IBA
- Nfs1 (nitrogen fixation gene 1 (S. cerevisiae)): involved in, IEA; ISS; ISO

Genes annotated directly: involved in, ISS; IEA; ISO (5):
Lyrm4, Fxn, Fdx2, Iscu, Ndufab1

GO term: [2Fe-2S] cluster assembly
The incorporation of two iron atoms and two sulfur atoms into an iron-sulfur cluster.
Identifier: GO:0044571
Synonyms: 2Fe-2S cluster assembly
Parent terms: is a iron-sulfur cluster assembly
